# EIF3G

Organism: Homo sapiens
Source: miEAA, NPInter mature

microRNAs (18):
hsa-miR-128-3p hsa-miR-138-2-3p hsa-miR-186-3p hsa-miR-214-5p hsa-miR-216a-3p hsa-miR-29a-5p hsa-miR-29b-2-5p hsa-miR-3182 hsa-miR-3681-3p hsa-miR-369-3p hsa-miR-425-5p hsa-miR-4281 hsa-miR-485-3p hsa-miR-486-3p hsa-miR-532-3p hsa-miR-558 hsa-miR-665 hsa-miR-6884-5p
